Organism: Homo sapiens
Source: Enrichr library ClinVar 2025
Set type: genes associated with a disease
Resource: https://www.ncbi.nlm.nih.gov/clinvar/

Genes (9):
- AP3B2 (adaptor related protein complex 3 subunit beta 2)
- BRAT1 (BRCA1 associated ATM activator 1)
- DDX3X (DEAD-box helicase 3 X-linked)
- DNMT3A (DNA methyltransferase 3 alpha)
- HSPG2 (heparan sulfate proteoglycan 2)
- MYO5B (myosin VB)
- PDE1C (phosphodiesterase 1C)
- SHANK1 (SH3 and multiple ankyrin repeat domains 1)
- STAT3 (signal transducer and activator of transcription 3)

Gene list: EBV-POSITIVE NODAL T- AND NK-CELL LYMPHOMA
